Organism: Mus musculus
Source: Mouse Genome Informatics, Mammalian Phenotype annotations of single-gene genotypes

Genes whose perturbation gives this phenotype (49):
- Angpt2 (angiopoietin 2): Angpt2<tm1Gdy>/Angpt2<tm1Gdy> PMID:12361603
- Pak1ip1 (PAK1 interacting protein 1): Pak1ip1<mray>/Pak1ip1<mray> PMID:23935987
- Mirc55: Mirc55<tm1.1Cjku>/Mirc55<tm1.1Cjku> PMID:18987025
- Pdgfb (platelet derived growth factor subunit B): Pdgfb<tm1Cbet>/Pdgfb<tm1Cbet> PMID:7958863
- Ppp1r13b (protein phosphatase 1, regulatory subunit 13B): Ppp1r13b<tm1Suda>/Ppp1r13b<tm1Suda> PMID:18304521
- Fasl (Fas ligand): Fasl<gld>/Fasl<gld> PMID:6693832
- Adamts3 (ADAM metallopeptidase with thrombospondin type 1 motif 3): Adamts3<tm1.2Itl>/Adamts3<tm1.2Itl> PMID:26446156
- Sos1 (SOS Ras/Rac guanine nucleotide exchange factor 1): Sos1<tm1.2Rak>/Sos1<tm1.2Rak> PMID:21041952; Sos1<tm1.2Rak>/Sos1<+> PMID:21041952
- Smad7 (SMAD family member 7): Smad7<tm1.1Shou>/Smad7<tm1.1Shou> PMID:18952608
- Dsg4 (desmoglein 4): Dsg4<arm>/Dsg4<arm>
- Dnm1l (dynamin 1-like): Dnm1l<Py>/Dnm1l<+> PMID:20585624
- Tbx1 (T-box 1): Tbx1<tm1Bld>/Tbx1<tm1Bld> PMID:20439995
- Notch2 (notch 2): Notch2<tm1Grid>/Notch2<tm1Grid> PMID:11171333
- Mme (membrane metallo endopeptidase): Mme<tm1Cge>/Mme<tm1Cge> PMID:11145711
- Gli3 (GLI-Kruppel family member GLI3): Gli3<Xt>/Gli3<Xt> PMID:6049666
- Morf4l1 (mortality factor 4 like 1): Morf4l1<tm1Kto>/Morf4l1<tm1Kto> PMID:15798182
- Lpar4 (lysophosphatidic acid receptor 4): Lpar4<tm1Sati>/Y PMID:20713964; Lpar4<tm1Sati>/Lpar4<tm1Sati> PMID:20713964
- Sox18 (SRY (sex determining region Y)-box 18): Sox18<Ra-Op>/Sox18<+>; Sox18<Ra-Op>/Sox18<Ra-Op> PMID:18931657; Sox18<tm1Koop>/Sox18<tm1Koop> PMID:18931657; 1 more
- Ryr1 (ryanodine receptor 1, skeletal muscle): Ryr1<tm1.1Dhm>/Ryr1<tm1.1Dhm> PMID:18003898
- Psen1 (presenilin 1): Psen1<tm1Hko>/Psen1<tm1Hko> PMID:12834865
- Sharpin (SHANK-associated RH domain interacting protein): Sharpin<cpdm>/Sharpin<cpdm> PMID:8362989
- Kat6a (K(lysine) acetyltransferase 6A): Kat6a<tm1Iki>/Kat6a<tm1Iki> PMID:16702405
- Gnasas1 (GNAS antisense RNA 1): Gnasas1<tm1.1Hju>/Gnasas1<+> PMID:20427744
- Pkd1 (polycystin 1, transient receptor potential channel interacting): Pkd1<tm1Jzh>/Pkd1<tm1Jzh> PMID:11689485; Pkd1<tm2Jzh>/Pkd1<tm2Jzh> PMID:11689485; Pkd1<tm1Maa>/Pkd1<tm1Maa> PMID:10677526; 2 more
- Plvap (plasmalemma vesicle associated protein): Plvap<tm1e(EUCOMM)Hmgu>/Plvap<tm1e(EUCOMM)Hmgu> PMID:22782339
- Gnas (GNAS complex locus): Gnas<tm1Lsw>/Gnas<+> PMID:9671744
- Runx1 (runt related transcription factor 1): Runx1<tm1.1(RUNX1*)Homy>/Runx1<tm1.1(RUNX1*)Homy> PMID:20647008
- Pdgfra (platelet derived growth factor receptor, alpha polypeptide): Pdgfra<tm2Sor>/Pdgfra<tm2Sor> PMID:9226440; Pdgfra<tm1Sor>/Pdgfra<tm1Sor> PMID:9226440
- Rb1 (RB transcriptional corepressor 1): Rb1<tm1Tyj>/Rb1<tm1Tyj> PMID:1406933
- Tbk1 (TANK-binding kinase 1): Tbk1<tm1.1Lex>/Tbk1<tm1.1Lex> PMID:20651301
- Pbx1 (pre B cell leukemia homeobox 1): Pbx1<tm1Mlc>/Pbx1<tm1Mlc> PMID:11468159; Pbx1<tm1.1Febe>/Pbx1<tm1.1Febe> PMID:17082260
- Zfpm2 (zinc finger protein, multitype 2): Zfpm2<tm1Jml>/Zfpm2<tm1Jml> PMID:10888889
- Adtrp (androgen dependent TFPI regulating protein): Adtrp<tm1.1Clu>/Adtrp<tm1.1Clu> PMID:30571485
- Ate1 (arginyltransferase 1): Ate1<tm1Avar>/Ate1<tm1Avar> PMID:12098698
- Nfkbiz (nuclear factor of kappa light polypeptide gene enhancer in B cells inhibitor, zeta): Nfkbiz<tm1Aki>/Nfkbiz<tm1Aki> PMID:18441309
- Sc5d (sterol-C5-desaturase): Sc5d<tm1Fdp>/Sc5d<tm1Fdp> PMID:12812989
- Relb (Relb proto-oncogene, NFKB subunit): Relb<Tg(H2-K1/GH1)106Bri>/Relb<Tg(H2-K1/GH1)106Bri> PMID:1443055
- Gorab (golgin, RAB6-interacting): Gorab<Gt(XG183)Byg>/Gorab<Gt(XG183)Byg> PMID:26967474
- Ps (polysyndactyly): Ps/Ps PMID:4309830
- Tie1 (tyrosine kinase with immunoglobulin-like and EGF-like domains 1): Tie1<tm1Sato>/Tie1<tm1Sato> PMID:7596437
- Neu1 (neuraminidase 1): Neu1<tm1Adz>/Neu1<tm1Adz> PMID:12023988
- Xpa (xeroderma pigmentosum, complementation group A): Xpa<tm1Hvs>/Xpa<tm1Hvs> PMID:19114557
- Kmt2a (lysine (K)-specific methyltransferase 2A): Kmt2a<tm1.1Mlc>/Kmt2a<tm1.1Mlc> PMID:21670200; Kmt2a<tm2.1Mlc>/Kmt2a<tm2.1Mlc> PMID:24040009
- Clec1b (C-type lectin domain family 1, member b): Clec1b<tm1.1Ksi>/Clec1b<tm1.1Ksi> PMID:20525685
- Tal1 (T cell acute lymphocytic leukemia 1): Tal1<tm1Wehi>/Tal1<tm1Wehi> PMID:7624372
- Rxra (retinoid X receptor alpha): Rxra<tm1Rev>/Rxra<tm1Rev> PMID:7926783
- Flvcr1 (feline leukemia virus subgroup C cellular receptor 1): Flvcr1<tm1Etol>/Flvcr1<tm1Etol> PMID:23187127
- Jmjd6 (jumonji domain containing 6): Jmjd6<tm1Gbf>/Jmjd6<tm1Gbf> PMID:15345036
- Mecom (MDS1 and EVI1 complex locus): Mecom<tm1.1Miku>/Mecom<tm1.1Miku> PMID:18682242

Further genes annotated to more specific terms (10):
- Adam17 (a disintegrin and metallopeptidase domain 17)
- Casz1 (castor zinc finger 1)
- Cdk13 (cyclin dependent kinase 13)
- cerbo
- Flg (filaggrin)
- Mymx (myomixer, myoblast fusion factor)
- nevo
- Nprl3 (nitrogen permease regulator-like 3)
- Svep1 (sushi, von Willebrand factor type A, EGF and pentraxin domain containing 1)
- zoef

Phenotype: skin edema
accumulation of an excessive amount of fluid in the skin layers or just underneath the skin
Identifier: MP:0001786
Synonyms: skin oedema
Parent terms: is a abnormal skin condition; is a edema
Child terms with annotated genes: epidermal spongiosis (1); nuchal edema (9)
